Transcription factor: Meis1 (Meis homeobox 1) (part 1 of 3)
Species: Mus musculus
Database: TFLink, small- and large-scale evidence

Targets (11176):
Tmeff2 Heca Zfp560 Cxxc1 Nmur2 Pim2 Arrdc1 Zfp385b Palld Zfp558 Bltp1 Tsc22d2 Il10ra Tle6 Ttll10 Lonp2 Mxd4 Fam241b Ccdc107 Niban1 Pafah1b3 Agxt Sdc2 Sem1 Snx25
Fxyd1 Avil Tex10 Or10ak8 Scly Zcchc7 Eif3g Il1rap Coa5 Slc72a1 Slk Nxph4 Scamp2 Snhg11 Xylt2 Large1 Cfap46 Slfn1 Foxp4 Gphr Clasp1 Psmg3 Dda1 Kif15 Specc1l
Alkbh6 Pgam5 Ppat Emc4 Nfe2l1 Pde1c Taf15 Amigo1 Cntn2 C1qbp Abhd4 Sanbr Tob2 Ankrd29 Atp6v1f Prdx2 Cdc34 Grpel2 Spcs3 Crhr2 Nfat5 Prkra Ccdc163 Tspan8 Six6
Mrpl34 Mvd Ppm1d Fbxl6 Col4a6 Liph Sec14l1 Crls1 Abca17 Zbtb35 Scn4a Sec63 Trav12-2 Dnm1 Sertm1 Erlin1 Mrfap1 Xrcc6 Slc15a3 Gm17268 Scap Dusp7 Nsun5 Thpo Mrtfa
Tbc1d17 Mpv17 Plekhm2 Rassf4 Asb7 Pgpep1l Zswim3 Ppp3r1 Zfp623 Rpl23a Immt Tiam2 Uso1 Fbh1 Hnrnpa2b1 Gm6658 4930523C07Rik Zfp628 Ints6 Ncoa6 Zfp959 Crlf2 Rbm38 Fes Col19a1
Dhx37 Ripk1 Spin4 Bambi Zhx1 Nfkbia Mrpl9 Cib2 Ubr2 Fbll1 Csmd3 Hoxb1 Pyroxd1 Tshz2 Rprd1b Tusc3 Sox13 Ndufs6 Nsa2 Abcc5 Itln1 Erp29 D5Ertd579e Ubqln4 Gxylt1
Psmd8 Bcl3 Itga11 Nfkb2 Zfp451 Supt7l Dnttip1 Vdac1 Upp1 Brd1 Actrt3 Adgrl3 Ogfod1 Ppme1 Lrp1b Glt8d2 Micu3 Tafa4 B9d2 Kyat1 Mapre1 Erp27 Mycbpap Adgre5 Rad1
Copb2 Prpf40a Ppp2r1a Slc1a5 Cyth3 Coa4 Cfap61 Aldh1b1 Gfm2 Cep350 Krtap10-34 C1ql4 Avl9 Adam32 Fam20b Ccdc88a Tmprss11b Shisa2 Mocs2 Bag3 Ppp1r12a Defb42 Nme3 Arhgef39 Clec16a
Dcxr Wdr76 Sqstm1 Rnf113a2 Naa80 Rgl2 Ing4 Tns3 Parp9 Arf5 Crim1 Atic Ubxn1 Prdm11 Nipal1 Trmt112 Canx Lhfpl6 Zfp280b Echdc1 Vcf2 Setdb2 Lhx1 Ptms Stac
Sdhaf4 Mrpl47 Gm49342 Fam193a Selenos Ppm1e Echs1 Elf2 Sox1 Mpz Cpq Sowahc Hnf1a Tmem117 Rabac1 Clk1 Pdhb Tbc1d19 Tmod2 Gas7 Krtcap2 Adamts8 Gm9776 Riok3 Ets1
Stx16 Mapk8ip3 Cngb1 Garin4 Plekho1 Rps2 Ca9 Fam76a Nosip Rac2 Mixl1 Wwox Hivep1 Nol3 Cfap126 Nup85 Naa35 Derl2 Atm Zbtb39 Ccnd2 Spata2 Dtx3 Gng7 Dock6
Eya2 Pcdhac2 Mthfd1l Mettl6 Tph2 Snx5 Efcab7 Prkag3 Rnf5 Slc26a11 Mr1 Irx5 Adk Sox11 Ltbp4 Mocos Gm10722 Scrn1 D8Ertd738e Hspb7 Nedd4 Taf11 Lman2 Dnlz Trim26
Thap11 Ccnj Drc3 Igf2bp3 Ap5s1 Arhgef4 Elavl1 Pira13 Fam124a Ncald Med16 D16Ertd472e Slc35b2 Dmbx1 Ppp6r1 Dnajc17 Il1rn Sorl1 Psmb8 Cand1 Tiparp Rnls Pcna Bcdin3d Pi16
Tigit Trub2 Aggf1 Arpc5 Zbtb10 Thbd Osbpl1a Allc Apcs Lrrc66 Palb2 Ankmy2 Ctsa Ogfod3 Sh3bp1 Mapkap1 Polr3e Mns1 Clec18a Spaca9 Sacs Klhl6 Tmbim6 Dnajb6 Sfmbt1
Mettl26 Rpl37a Six1 Mlec Tmtc2 Rdx Traf6 Tpk1 Nudt16 Lnpep Kansl1 Rph3al Lmf2 Sec14l5 Fzd6 Dlg5 Pcgf5 Noxa1 Cfap97d1 Eml4 Crct1 Spata33 Irag2 Pank3 Spi1
Dyrk2 Dlx1 Slc1a4 Bsdc1 Arpc5l Plk4 Rgs2 Napg Calcrl Nck1 Nbeal1 Gli1 Hepacam2 Mmp24 Zcrb1 Nkain4 Xk Jrkl Sfxn5 Chpf Abhd2 Mphosph10 Dhodh Kcna1 Dpp9
Eps8 Tchp Sirt2 Fra10ac1 Entpd6 Ywhag Dusp6 Rab2a Icos Pik3c2g Fam43a Rnf19b Nr4a2 Zyx Pitpna Oxa1l Izumo4 Hps5 Arl6ip6 Aamdc Moap1 Bola1 Pdk1 Zfp446 Socs4
Ttc9c Cd44 Gucd1 Fez1 Ikbkb Rps6ka1 Snx10 Exoc8 Nsun3 Epop Sh3glb2 Qrich1 Ing2 Hsd3b6 A930033H14Rik Trappc2b C1d Zfp839 Cd109 Maf Cmtm1 Aff2 Pls3 Pex26 Adsl
Kctd8 Gas2 Tmem273 Acox1 Ntm Adamts12 Rbm12 Rictor Pgbd1 Tmem219 Prdm13 Pnpla6 Ctdspl Ddx55 Sgo2 Pygl Rbpj Psma7 Dbt Bbx Hhip Eif3e Fabp5 Atp6v1a Spart
Rpl30 1110004F10Rik Tsc1 Psme4 Mavs Zfp324 Dpp6 Parp10 Uqcc4 Dmac2l Oacyl Nfib Bcl6b Myadml2 Napsa Fgfr3 Cd200r4 Nrcam Cdk19 Slc4a2 Men1 Prdm6 Utrn Tmem120b Angpt2
Sun1 Aimp1 Marf1 Eif2s3x Zbtb49 Rnf121 Krcc1 Sesn2 Dcaf15 Arhgef1 Eif5a2 Chmp3 Ncaph2 Ankrd34b Ppp6c Kpna3 Hmmr Gramd1b Epg5 Tmem240 Zscan22 Adgre1 Slc66a3 Trim46 Slbp
Gatad1 Mcmbp Spred2 Smpd1 Gli3 Sap30 Nit2 Pmp2 Zfp961 C1qtnf3 Dnajb4 Shroom1 Tns2 Ntrk2 Pold1 Pcyt2 Ropn1l Slc17a9 Gnb2 Plekhm1 Man1b1 Pogz Pdha1 Ighv1-67 Dgkq
Gm29394 Efnb3 Asphd2 Cchcr1 Ahsa1 Ufl1 Arpc3 Gm11168 Tsc22d3 2810021J22Rik Casp3 Mterf2 Ormdl2 Dhx8 Ctbs Sgsm3 Gtpbp1 Slc4a8 Ptk7 Cblc Spg21 Ccin Kif21b Gramd4 Hyou1
Mettl17 Tinagl1 Odf2 Pds5b Ndufaf7 Dst Rnaseh2b Slc35c1 Trir Poll Mtf1 Fcho2 Arhgap30 Ankrd6 Mtx1 Arrb1 Plekhd1 Rusc1 Lyrm1 Pdf Ak6 Zfpm2 Ndnf Ptpn13 Rrp1
Mtfp1 Dnmt3a Tram1 Pole3 Gnptg Rad9b Trim54 Slc18a2 Rps15a Ccdc59 Pigu Prkci Cd36 Fdxr Myc Cyb5d2 Tmem100 Dnaja3 Stoml2 Ldb2 Xpo6 Vti1a Ihh Sdha Czib
Mllt3 Garin5a Bclaf3 Akr1b10 Lgmn Slco2b1 Oxr1 Tprg1l Zfp747l1 Jarid2 Eif2a A730061H03Rik Rxrg Gm20431 Emid1 Thap4 Cnn3 Nkapl Fam216a Pecr Apbb3 Pfkfb2 Snf8 Phf12 Itpr3
Vangl1 Ube2b Crbn Rpl35a Ipo13 Ergic3 Dmrta2 9930111J21Rik2 Arfrp1 Lars1 Mmp9 Ror2 Trim27 Selenoo Usf2 Acsf2 Tnik Errfi1 Zfp341 Serpinb3b Cep295 Tarm1 Adck2 Myh11 Snx15
Copz1 Entrep3 Mrpl41 Paxip1 4921504E06Rik Glcci1 Cnot8 Extl1 Timm10b Ciart Npdc1 Bmper Lemd3 9330159F19Rik Il1rl1 Trpm2 Rnpep Abca5 Bmf Cfap77 Lrig2 Dnajc5 Micall2 Pms1 Ints8
Foxg1 Ntaq1 Prim2 Tsen34 Zbtb22 Psenen Ccr4 Il21r Osbp Nup35 Slco5a1 Acot7 Myo6 Col6a2 Hid1 Rtraf Rnf168 Siral2 Ncf1 Tbc1d9b Hsd11b1 Naga Ube2q1 Tnfrsf21 Cry1
Myo1b Zfp1007 Osbpl3 Spop Ttpal Znhit3 Srpk2 Sik3 Snrpa1 Zfp710 Akap3 Sbno1 Cdc20 Fbln1 Psmb6 Ldaf1 Ap2m1 Ppt1 Eif4a3 Rundc1 H2-Ob Jkampl Xpo1 Slc35h1 Mdga2
Mbnl1 Eef1akmt3 Rab8a Carmil1 Ppt2 Gorasp2 Rad51ap1 Arih1 Mrm1 Myt1l Rfxank Cyren Marchf6 Zbtb43 Pigs Nr5a1 Pin1 Gsk3b Ugt2b34 Egfr Siglece Ghr C1galt1c1 Samd4 Ntng2
Sall4 Pwwp2a Fgfr2 Exd2 Emc7 Gdpd5 Nfx1 Slc49a4 Nop9 Prmt9 Epha7 Trim13 Relch Krt17 Fam174b Nelfe Pnpla2 Mad2l1 Glrx Fbxo34 Galns Svep1 Trav16 Tead2 Gins1
Zbed4 Aprt Snai1 4930438A08Rik Qrfp Ptp4a2 Plxna2 Ankra2 Zfp865 Chd5 Alyref Gm20479 Gtpbp10 Retsat Kifc1 Snx13 Mfsd2b Tbpl1 S100a5 Etl4 Ipo9 Tmem43 Prmt8 Pde8b Gdi2
Plscr2 Fscn1 Hmx2 Gpr19 Tmem44 Kti12 Rbm10 Dguok F12 Gm10719 Actb Mix23 D130043K22Rik Tfcp2 Yipf5 Syt14 Arhgap18 Cox19 C1ql1 Skic3 Pcdh9 Tent4b Rbis Cip2a Cd74
Gli2 Med22 Pop1 Sun2 En2 Ndufb4 Tnfaip3 Fsip1 Taf3 Ctc1 Trmt9b Zbtb7b Scai Sema3d Stc1 Ogdhl H2-K1 Slc35a5 Lats1 Ankrd17 Fam174c Bcl9l Lims1 Mdh1b Fosl2
Il6ra Zfp871 Etv1 Cep41 Pax8 Mtf2 Rims3 Poc1a Zcchc4 Nif3l1 Slc35g1 Akap11 Cenpn Cltb Txnrd3 Exosc2 Nup88 Rpl13 C2cd3 Ahcyl2 Trim39 Glb1l Pcbp4 Taf4b Nt5m
Rrn3 Prtg C5ar2 Top1mt Ctsg Zfp521 Pnpla7 Pole Higd1a Rps27l Kit Ubxn2b Bloc1s4 Nap1l5 Serpinb3d Ubp1 Rps24 Plekha1 Kif19a Rps6 Sphk1 Ube2d1 Ajuba Tlcd3a Ttll13
Ccdc85c Slc4a11 Vezf1 Inhba Cenpu Cwc22 4933424G06Rik Plek Fbxo42 Ndufb5 Cd151 Apobr Irak1bp1 Atp6v1g1 Arhgef40 Zfp948 Fance Sox6 Stx7 Adi1 Tmprss9 Napa Pabpn1 Atp7a Eif4enif1
Dnajc7 Tfap2c Arhgap27 Exoc5 Cryl1 Lmo4 L3mbtl2 Gm37988 Cul7 Obox5 Pip5k1b Ccrl2 Taf1a Col5a2 Tmem235 Smim30 Cisd2 Srsf4 Rgl1 Gpr139 Plscr4 Map3k14 Bloc1s1 Slc7a1 Acsbg1
Oxsr1 Mgme1 Polr3b Rorb Mab21l2 Arnt Rnf139 Tcf3 Mrps14 Nr4a3 Tex52 4930469K13Rik Usp48 Dcun1d2 Mfsd2a Spdye4b Cox17 Lix1l Khsrp Prelid3b Gabra2 Tph1 Wdr77 Fhl1 Rfesd
Zic4 Kat14 Rpia Mosmo Otub2 Grb2 Dop1a Fbf1 Nrg2 Gpbp1 Dsg2 Atp2c1 Slc35a2 Taar7a Rnf6 Slc35f6 Dock10 Tmem230 Bpnt1 Ccl11 Prkcd Slc39a14 Atp5f1c Cep68 Tnfsf18
Dclre1a Tspan9 Nap1l1 Strip1 Slitrk2 Trim44 Ticam1 Hoxd3 Larp4 Dctn5 Ythdf1 Ackr5 Itga9 Paxbp1 Nnat Eif1 Mmp19 Eid1 Dgkg Mpp2 2810408A11Rik Exosc4 Enoph1 Mknk2 Itgb2
Rhof Ociad2 Fmo5 Adgrb3 Nlrc3 Nnmt Snx11 Nedd4l Kri1 Thoc1 Ampd2 Nkx6-3 Ddost Mrpl57 Slc6a12 Abcd4 Cdh2 Serpinf1 Commd6 Dhx9 Rlim Sec24d Plgrkt Anxa1 Actg2
Tdp2 Pbx1 Tmx4 Lyrm7 Cox20 Prag1 Alg8 Syvn1 Gfi1b Ttc4 Rab32 A930003A15Rik Pgap2 Herc1 Ccdc162 Tenm4 Irgq Ccdc39 Zbtb47 Etv5 Gsg1 Smad1 Med21 Tal1 Zcchc2
Phactr2 Opn3 Gpm6a Babam1 Aldoa Itfg1 Arhgap19 Serpina3g Gpr149 Arhgap4 Lbp Ccdc186 Dram2 Helz2 Adgra2 Frmd5 Sin3a Tespa1 Gm28047 Ncbp2 Sh3bp4 Zbtb41 Gm20489 Anxa3 Adck5
Fbxw17 9430015G10Rik Por Rgsl1 Gpx3 Bsg Dmrt1 Hadha Hibadh Gm6133 Ccdc167 H2aj Mecr Cdc26 Slpi Prkar2b Thyn1 Zfp597 Pbk Tradd Neb Papolg Mrgbp Ralgapa1 Hjurp
Arhgef7 Fam107b Ik Syt2 Zdhhc3 Gm43552 Atg4d Cd37 Slc61a1 Tmem263 Gm5113 Defb46 Sgip1 Rnft1 Atp5f1a Ddx21 Nrn1 Ext2 Utp6 Hint1 Lrp12 H2ac4 Ndrg1 Spc24 Vkorc1l1
Bst1 Nrp1 Appl1 Ppp2r2d Gdf9 Emb Sord Cers2 Glrp1 Pigp Ube2k Hectd1 Tox2 Tceanc2 Icmt Saxo2 Pmvk Macrod2 Mfap3 Hspa13 Cdh6 Mettl21a 4931422A03Rik Pfkfb4 Prr14l
Tnfrsf22 Esm1 Rnf208 Mvb12b Shoc2 Supt4a Nrdc Rp9 Rnf7 Zan Aste1 Wtap Gjb1 Ccdc127 Foxe3 Kdsr Trim34a Acvr1c Rpp38 Hat1 Wdpcp Akr1cl Ifitm2 Pafah2 Scarf1
Rabgef1 Tmem39a Or52h1 Siva1 Fbxo4 Fam161b Lnpk Alg2 Cers5 Atp11c Egr2 Gpr146 Scarb1 Atg2a P2rx3 Arhgap28 Atad2 Pgm2 Dclk2 Api5 Pilrb1 Ckap2l Mrpl46 Tmem108 Madd
Orm3 Atg12 Msh5 Eef1d Gca Cd72 Sri Fh1 Parg Atp6v0a2 Creb3 Gfra1 Sycp3 Tnrc6b Pip4k2a Prdx6 Dnah7b Arl8b Yaf2 Phykpl Cab39l Syn2 Dnase1l3 Chmp1a Acot1
Wasl Klhl26 Ppip5k2 Bacc1 Zfp637 Ttll11 Rgmb Metap1d Gfod2 Ppig Mapk3 Tbp Ptgir Dcaf4 Snapc4 Chsy1 Ptpru Gtpbp8 Atg10 Rad52 Pitrm1 Clptm1l Slc25a3 Cxcl3 Srp9
Xbp1 Pum1 Cdc42bpb Tmem86b Cp Kctd9 Me1 Tesk1 Cep250 Rras Ankrd13a Fbxl14 2310009B15Rik Vamp2 Tmub1 Camta2 Upf3a Pum3 Trim45 Ranbp10 Sir2l1 Mtnr1a Vasn Pmm2 Nphp1
Rbm14 Extl3 Adgrg5 Igsf23 Hkdc1 Prtn3 Asrgl1 Tmem9 Ugt1a6b Akr1c20 Necap2 Ccdc62 Gm42674 Csrnp3 Grifin Kcnj12 Brsk1 Akr1c18 Fchsd2 Kdm3a Hspa9 Psen2 Pola1 Slc7a6os Bud13
Ccl2 Pkia Selp Bnip3 Arhgap29 Fcf1 Plcl1 Rps13 Zbtb16 Atp1b1 Ptpn3 Ddx47 Obsl1 Lrcol1 Atxn2 Ppm1b Xtbd1 Ptgis Bphl Trim23 Man1c1 Son Epb41l5 Ermp1 Ctnnbl1
Lpin2 Foxred2 Gtse1 Ints1 Nek7 Jun Hsp90ab1 Bmal2 Pdcd11 Hmgb1 Cmss1 Ash2l Foxa3 Chst10 Rplp1 H2-DMb2 Epb41 Mgmt Lrrc8a Adamtsl2 Ace Invs Phkg2 Zfr2 Dbp
Polr1e Arf2 Chtf8 Uts2r Setd7 Adam28 Csf2rb Aebp1 Lrrc45 Pask Hrc Agk Sdk1 Adh1 Lsm14a Tsr3 Olfml2a Acot8 Adam11 Wsb1 Katnip Manea Dok3 Mxi1 Axl
Micu1 Gm11627 Purg Deptor Fam76b Tubgcp3 Abcf1 Micu2 Tsacc Slc25a32 Zfp511 Adprhl1 Dpy19l1 Rnf149 E030030I06Rik Lamtor4 Sptlc1 Acap3 Chd8 Il5ra Clcn5 Mex3b Pgrmc1 Cep76 Srp19
Polr3f Mxd1 Nit1 Frs3 Gpr180 Arap1 Ca11 Arid5b Coro1c C8g Grk6 Wdr45b Fn1 Cd52 Ago4 Podxl2 Aup1 Phf19 Trrap Wdr24 Ghsr Tmem135 Kat6a Rsf1 Lamb2
Paox Abi2 Cic Aspscr1 Rasa2 Polr2l Dpm3 Eif3l Ppp4r3a Slc24a2 B3galnt2 Gm10778 Dedd2 Gtf2b Pknox2 Adrb2 Ptk6 Gabpa Chpf2 H2ax Klhdc8b Myo1c Dcst1 Flrt3 Ywhae
Apba1 Bcl11a Tiam1 Lmbr1l Qtrt2 Dtx3l Aifm2 Dcaf8 Glt28d2 Rasl10b Acadsb Ercc5 Dpagt1 Ang Tra2a Thumpd1 Man1a Spmip7 Actr1a Cuta Acadl Eif4g3 Syf2 Krt34 Ncbp3
Caap1 Csf1 Eif1a Ehbp1l1 Fkbp15 Vta1 Gk Otos Wwc2 Disp3 Ppp1r3c Smpd2 Pxmp4 Cntfr Gnaq Uqcc2 Khdrbs1 Med4 Wdr90 Ap2a1 Serpinb6b Cflar Taz Rpl9 Nxpe2
Tmed7 Hmox1 Pick1 Deaf1 St8sia1 Supt20 Entpd7 Cacng2 Ccni Ube2n Atp5po Rbms3 Adamts6 Fate1 Prf1 Skic2 Xdh Saal1 Dazap1 B3gnt8 Hs3st3b1 Rnf152 Chit1 Csgalnact1 Alad
Zfp574 Swt1 Coq3 Ift57 Paqr7 Ctns Sgca Ddc Pop4 Ceacam10 Acot13 Suv39h2 Cog4 Irx3 Knstrn Smim13 Tor4a Lpar6 Rasd2 Rasgef1c Plaat3 Bzw2 Meig1 Lsm3 Igsf9
Sec16b Foxp1 Cnot2 Kank1 Psat1 Fam98a Rab18 Mfsd1 Fn3krp Ska3 Pdcl2 Elp5 Primpol Mast3 Hnrnpc Gm10974 Focad Gpr84 Zfyve19 Spata19 Hars2 Lgals4 Lamb3 Slc32a1 Vps25
Copg1 Tmem8b Pfdn6 Pik3ip1 Atp11b Brca1 Stac2 Gm20696 Rxylt1 Klhdc3 Ppwd1 Nsl1 P2ry14 Ttbk2 Rfk Sdhaf3 Capn1 Zfp593 Agbl5 Ces1d Wdr59 Trip11 Ufd1 Atp5if1 Tsc22d1
Nudt19 Tmem140 Zc3h7a Traj13 Tmem126a Usp27x Mtus1 Slc25a44 Asxl3 Aoah Zfp267 Hars1 Mfng Thnsl1 Sema4a Sgk3 Zyg11b Pde4d Aars2 Zfp712 Hras Zfp61 Rims2 Pgpep1 Acvr2b
Mettl18 Tgs1 Dip2a Rnf157 Ucp2 Cmtr1 Cyth1 Pak2 Bex3 Them6 Rps17 H2ac11 Akap9 Serpinb3a Ano4 Rb1cc1 Cpne1 Wdr13 Smg1 Usp54 Esrp1 St3gal2 Cmtm8 Copg2 Tmem163
Fry Rlf Zfp141 Gpsm1 Mtnap1 Usp16 Crabp2 Rpe Ablim3 Strn4 Hirip3 Psrc1 Gm21974 Pip4p2 Fbxw4 Ctu2 Gpatch11 Zc3hc1 Phax Coro2b Col8a1 Tnfsf8 Pgam1 Fam131b Zfp655
Bri3bp Phb1 Iqgap1 Pi4ka Cpsf2 Zfp672 Sgpp2 Cdyl2 Clca1 Rnf11 Puf60 Stc2 Npepps Tom1l2 Mtg2 Rpn1 Rassf5 Btn1a1 Cttnbp2 Mafa Gm266 Cstdc1 Gmppa Dffa Phf14
Filip1 Etfrf1 E2f4 Chtop Mak Usp2 Wdr11 Dusp3 Dnaaf5 Tdp1 Amhr2 Stag1 Fancf B3gat3 Kat2b Mycbp Endod1 Thrap3 Gnl3l Col24a1 Tdrp Rims1 Tubgcp6 Slc41a1 Nmi
Rps16 Elp2 Gm20390 Rnf185 Rps6ka5 Abcd1 Hscb Serp1 Rreb1 Slc35b3 Efna3 Itga6 Neil3 Got1 Tab1 Med29 Gpatch3 Dym Cop1 Lnx1 Morf4l2 Dnajc22 Lrrk1 Septin2 Krt83
Pkp3 Camp Sertad3 Dync2li1 U2surp Zfp426 1810010H24Rik Prpsap2 Plxnb3 Inhca Septin4 Trim35 Ccdc86 Ncam1 Hmgcll1 Rpp14 Ap3m2 Cnih4 Itga2b Mmgt1 Hic2 Zfyve21 Gipc1 Stard7 Mtres1
Stap2 Arr3 Stra6 Tstd2 Lpcat4 Cdk12 Mageb3 Unc50 Snupn Cldn15 Grk4 Slc25a39 Ppia Ctss Tmem218 Timm29 Oxnad1 S100a1 Commd7 Stxbp5l Tmem223 Nat14 2310034G01Rik Apbb1 Slc5a5
Vcam1 Dpysl5 Ttc19 Irf2 S100a10 Mrpl33 Washc5 Zbtb4 Slc10a6 Pkd1 Mbnl3 Grm6 Dnai4 Wnt1 Krt80 Ube2v2 Spata13 Angptl2 B3galt6 Cdkn2b Usp24 Arf6 Ccdc34 Rufy4 Yars2
Sh2d6 Sdf2l1 Sap30l Cnot3 Slx4 Knl1 Olfm4 Lsr Lamc1 Bcat1 Ripor1 Msantd3 Ccl3 Layn Ptcd3 Tusc2 Slc10a7 Nop14 Hemk2 Cap2 Shfl Depdc1a Mocs1 Megf9 Asgr2
Uggt1 B930094E09Rik Ccnb1 Slco4c1 Gng2 Ccnb2 Tcf25 Atg7 Pgap4 Ptch2 Fitm2 Meis3 Ndufa11 Lhpp Gm10645 Bicdl2 Rpl6 Samm50 Maf1 Raet1e Ift74 Axin1 Slc6a13 Gatad2a Ces1f
Snx7 Ddx19a Ampd3 Sgf29 Chid1 Cuedc2 Polm Smim29 Lmbrd1 Pradc1 Tnnt1 Sp3 Grhl2 Picalm Slc16a14 Gm10392 Plin3 Cul9 Rbx1 Ccbe1 Cmtm6 Nudt7 Rps23 Tfeb Clta
Grpr Pram1 Fbxo25 Pan3 Trim80 Etv3 Orc4 Zgpat Gale Icam5 Agfg2 Nostrin Pard6a Mrgpra9 Bend4 Erap1 Hmgb2 Lrrc15 Slc39a6 Tmem98 Tmem258 Zfp938 Lpar5 Map4k4 Ibtk
H1f8 Snip1 Espl1 Serinc3 Snx17 Tec Rgs9 Lrrc40 A830005F24Rik Ric1 Sh2d5 Galk2 Fbxo45 Gon7 Kidins220 Carinh Lman1 Phactr1 Crb2 Tbcel Rbm25 Gprc5c Mbip Siglecg Tm9sf1
Agpat1 Trim30a Hbs1l Arpp19 Trpc4 Rpl29 Zfp1006 Cd59b Snx1 Phpt1 Mier2 Ccar2 Ctcfl Cdkn1a Ube2g2 Tspo Minpp1 Cnksr1 Dhx33 Stard6 Acads Gstm1 Pygo2 Prickle3 Cby1
Plp2 Tas2r105 Rpp21 Slc17a5 Myo10 Tent5b Fam13a Hcfc2 Zfp512b Sp9 Krt19 Depdc5 Cnot11 Bmpr2 Nol4l Tmem178b Rbp2 Med30 Cacna1a Pcmtd1 Srsf11 Camk2a Prpf38b Sipa1l2 Fkbp11
Arel1 Pnp Klhdc2 Glis3 Rpl28 Zbtb42 Idnk Slc22a12 Ydjc 1810049J17Rik Jade1 Zfp58 Lipa Shisa3 Ildr2 Bivm Ankle2 Smad7 Amz2 Irf2bpl Angptl7 Znhit6 Mtdh Mbp Inpp5k
Samd15 Dctn4 Bend7 Lca5l Itpripl2 Fam72a Zfp81 Gfus Cnp Kctd10 Col22a1 Sertad2 Vps35l Trp53rkb Rcor1 Trim50 Mfn2 Hgsnat Dusp12 Pgap1 Muc3a Hsbp1 Pcolce Rrbp1 Skil
Gyg1 Traj23 Rab4a Sesn1 Anp32e Chd6 Amt Abr Trex1 Exosc8 Tbcd Ca14 Rrm1 Mmp8 Cap1 Klhl18 Mrps12 Hadhb Dpp3 Npcd Prpsap1 Psma4 Zfp369 Zfp740 Tnrc18
Acat2 Tssc4 Chil5 Ldhb Nkiras2 Lipg Rasgrp2 Muc4 Cnot1 Tgfbr3 Arhgap1 Baz2a Leo1 Tent5a Wipi1 Usp6nl Krr1 Hmgcs1 H2ac10 Znrd2 Plekha7 Rpl7 Eif3b Pcdh15 Krt7
Grm3 Zfp410 Cdc42ep5 Adcy7 Ttll7 Smg8 Pacrgl Or10ak16 Med24 Elf4 Fn3k Hoxa1 Ercc1 Babam2 Tm4sf5 Polr1c Cyc1 Rps6ka3 Bag1 Camk2d Sparcl1 Pqbp1 Hnrnpl Nup214 Nt5dc1
Snrnp48 Lpxn Rabep2 Sco2 Zfpm1 Lrp1 Rab22a Gemin4 Vps33a Ssb Fbxo28 Ptgr2 Thap12 Inca1 Limk1 Birc6 Klhl14 Adat2 Erich2 Actr5 Vps35 Rhot1 Ceacam1 Ism1 Cep72
Slc39a10 Prxl2c Kcng1 Lin9 Akip1 Slc25a20 Rbm4b Nus1 Mpp4 Cbx8 Aanat Med8 Zmym3 Ccnh Lin7b Ypel5 Rabl3 Osbpl10 Pikfyve Clcf1 Tcirg1 Washc4 Ino80 App Thumpd2
Ms4a2 Uqcrc1 Nlgn2 Ube2s Efhc1 Prss55 Zfp1008 Rptor Cdc6 Fdxacb1 Tmem200c Ercc8 Nudt8 Borcs6 Jag2 Pi4kb Sppl2a Styxl1 Cstf1 Pcca Rad54b Gpr3 Ctla2b Msantd1 Hoxc6
Rhebl1 Cass4 Zmynd12 Aire Ranbp6 Chp1 Bud23 4930596D02Rik Acbd5 Adam23 Arid1a Gpank1 Ppp4r4 Kin Seh1l Cracr2b Shq1 Ndor1 Afg1l Pomgnt1 Acad10 Neu1 L3hypdh Trav4-4-dv10 Kif20b
Taf13 Cd2ap Sec24a Tmem184c Neurog1 Atp13a3 Tlcd3b Acvr1b Metap2 Pigq Il23a Sqor Traf5 Eny2 Nudt9 Pld5 Tgfbrap1 Ikbkg Tbc1d5 Rabggta Csdc2 Pkp2 Hoga1 Tars2 Endou
Pnpla1 Pepf Nudt1 Commd1 Efnb2 Dynll2 Prxl2b Rfc2 Luzp2 Tnfsf9 Ficd Gm20715 Magi2 Tmem165 Map3k1 Ilkap Ubl4a Arhgef16 Trpm4 Asb3 Lfng Zfp444 Sdcbp2 Wdr5b Rabgap1
Egr1 Ppp4r2 Slc1a2 Cep152 Chordc1 Thada Ppa2 Ccl25 Daglb Zbtb18 Tamm41 Gm26566 Zfp300 Rbm47 Rpl23 Cspp1 Elf1 Tmem87b Mims1 Akt3 Herc4 Tex30 Rpl41 Btbd10 Lyplal1
Sobp Mtx3 Rhob Cdh23 Ces2c Rps29 Marveld1 Sumo2 Dusp11 Ccdc136 Slc39a1 Ppib Ncaph Chrnb4 Dll1 Spout1 Cfap57 Rimklb Fam50b Chchd6 Tbc1d2 Lilrb4b Vbp1 Cisd1 Gnas
Hsf2bp Tmem120a Atp5pd Vasp Nono Ptpn1 Six5 Rgs14 Bap1 Tmem91 Inpp5e F8a Cndp2 Styx Ikbip Cftr Mdh1 Aph1b Itgal Ensa Commd2 Arhgef17 Phtf1 Ptbp3 Tbk1
Stxbp2 Plec Snx6 Nav3 Spag4 Pstk Fkbp7 Mettl23 Trappc8 Lsm5 Rps25 Tars1 Ptk2 Prdm1 Hdlbp Slc6a17 Fbxo11 Josd1 Batf2 Rrp36 Tesmin Ipp Nova2 Septin7 Scn8a
Hira Lypd6 Sh2b2 Tpr Eif4g1 Slc7a3 Lcn2 Chadl Chchd2l2 Srd5a3 Tor2a Jhy Pabir2 Best1 Gabbr1 Klf4 Lin28b Szt2 Mrpl45 Or4a81 Nrg4 Gtf2ird1 Trmt11 Meltf Laptm4b
Bnc2 Pfdn2 Klf16 Scaf4 Fhad1 Dennd4b Zswim9 Syngr2 Slc36a2 Akap10 Slc7a7 Elmod3 2210016L21Rik Alkbh1 Btbd1 Uxs1 Gm26965 Lrrc61 Ubxn2a Sting1 Sppl3 Gper1 Tmem242 Tbrg4 Pgm3
Tmem216 Olfm1 Slc38a12 Qpctl Atxn7l3b Tefm Prpf8 Pdia6 Fam162a Npepl1 Ndufv1 Khdrbs3 Atp6v1g2 Dnali1 Nudc Exosc7 Pigg Ttc27 Mast2 Hvcn1 Loxl3 Sbds Mrpl28 Fbxl2 Ca5b
Atp5pf Tarbp1 Zscan26 Mpped2 Gda Frem2 Rab43 Phb2 Retn Tubd1 Tbc1d9 Tkt Pfkfb3 Krtap14 Mcm8 Cpne4 Dusp28 Adam9 Afap1l1 Hsd17b4 Zfp60 Zbtb14 Nynrin Ppp1cb Ryr3
Rad17 Abi1 4930404H24Rik Fndc3c1 Chfr Ctnna3 Slc41a2 Hoxd8 Acsbg3 Klrd1 Kmo 1500011B03Rik Mdfi Dnase2a Pik3r2 Rin1 Mcl1 Zkscan8 Pnma1 Cilk1 Eno2 C1qtnf4 Rsl1d1 Lrtm1 St3gal5
Sema3a Ppp1r16a Prss32 Gpaa1 Tomm20 Mmp17 Syne3 Slfn2 Kcnn4 Tnfsf14 Wipf1 Cd300e Fam168a Tpm1 Brme1 Ints9 Ncbp2as2 Kctd1 Ncf4 Edf1 Rfx3 Il22ra2 Itprip Evi2b H2-DMb1
Tmem267 Cyp2b10 Alg9 Preb Pidd1 Rps21 Sfxn3 Hexim1 Clec12a Tenm1 Pter B630019K06Rik AA474408 Zdhhc9 Gstm7 Nmrk1 Samd5 Lhfpl2 Rnasel Nap1l4 Homez Rnf150 Ripor3 Pex11g Raver1
Dnajc1 Ift172 Rps15 F830045P16Rik St3gal3 Fam110c Arl5a Timm17a Nusap1 Brwd3 Macrod1 Agap3 Topbp1 Htr1b Atp5me Tspoap1 Nin Tgfb2 Tll1 Gpr162 Kif9 Map3k20 Eaf2 Vmn1r4 Fads1
Penk Asb1 Cntnap1 Akirin1 Arhgap22 Slc60a1 Wdr43 Cdc42ep3 Defb29 Zbtb48 Vamp1 Coa7 Mnx1 Lipn Ccdc149 Wipi2 Foxn3 Wdfy2 Kctd15 Golt1b Wsb2 Slc6a7 Arid4b Slc30a9 Hsd17b10
Cgref1 Kdm5b Grb14 Ubl7 Dip2c Arid5a Nphs1 Cd84 Cdk5rap1 Mcf2l Dclk1 Sulf2 Crem Il17rd Cd46 Ctsc Itga4 Clec12b Hspa4l Slc8a2 Spred1 Tbx20 Ccdc159 Pitpnm3 Zbtb25
Nfasc Tcte2 Prdx5 Plaur Ogfr Cep78 Kynu Dcp1b Fam114a1 Ola1 Mapre3 Dot1l Vwa3b Dohh Zfp13 Paqr5 Degs1 Mpped1 Metap1 Zfp260 2410002F23Rik Vegfd Asap3 Spaca6 Srpk1
Mrps30 Tollip Dnah14 Ahcyl1 Btbd7 Brdt BC051142 Zfp277 Pbx4 Ednrb Diablo Ap3s1 Ier3 Ifna11 Enkd1 Mpp3 Iffo1 Atp6ap2 Padi2 Hes3 Eif1ax Tbl3 Sumo3 Tubb6 Pxylp1
Brap Chgb Sec22b Mars1 Plekhb2 Xylt1 Kif22 Cdc42se2 Keap1 Ptma Ccdc137 Acaa1a Dhx15 Nfyb Agpat4 Map6d1 Tifab Map3k12 Ccdc90b Lax1 Tmem38a Fermt3 Arfip1 Cdc23 Vsig8
Ints6l Zfp691 B230307C23Rik Arl6ip5 Acat1 Ccn1 Map2k4 Sec16a Rab15 Gdf5 Pot1a Emc1 Slc22a5 Tesk2 Rpusd4 Usp37 Tomm34 Mcat Ypel1 Nxf1 Rab21 Dglucy Slc9d1 Suco Flii
Mrm3 Pmf1 Pold4 Cdca8 Ap5m1 Mcrip1 Cux1 Ankrd54 Bcas2 Stk40 Drc5 Cacnb2 Mafg Rnf214 Ttc32 Zeb2 Grin3b Iqgap2 Tmem123 Trmt10b Sh3tc1 Cmas Hddc2 Ribc1 Prkd2
Osr1 Mrm2 Atp2c2 Cisd3 Morf4l1 Nup160 Syt11 Epc1 Tmem40 Uba7 Itch Pdgfc Hexim2 Mrpl15 Six3 Abl1 Rnf207 Nckap5l Ggt5 Slc27a6 Rcn2 Nhlrc3 Iqcg Rpp25l H2-T24
Morn1 Maip1 Rasgrp1 Arrb2 Trem3 Vps54 Gmeb2 Guk1 Kcnh4 Tent4a Egln2 Prepl Zfp1004 Orc6 Tes Slc35f5 Agtpbp1 Chn1 Tedc1 Dnm3 Cx3cr1 Anks1 Vezt Cdkl3 Cenpi
Pias3 Ankrd34a Ffar2 Mcam Cep95 Tgm2 Pals2 Aasdh Cenpk Tpm3 Aqp7 Atp1a1 Susd6 Tfpt Erc1 Ncs1 Rbks Nr1h2 Trim25 Cct8 Cpne2 Timm13 Cand2 Ttll4 Pom121
Traj32 Tecpr1 Kansl2 Slc22a6 Papola Kcnt1 Gbp5 Utp25 Chst2 Git1 Sf3b2 Mitd1 Zfp143 Ggta1 Raet1d Gm14548 Celf2 Slc66a2 Plekha4 Tmem141 Tspan12 Irf6 Ptprz1 Exoc6 Mzt2
Ezr Commd4 Nkiras1 Lrrn2 Fosb Hps1 Nubp2 Dhx30 Zc3h3 Ccdc85a Mapk1ip1l Sh3yl1 Smap1 Psg16 Stim1 Rab12 Csrp1 Scand1 Znfx1 Syt12 Ice1 Prcp Tnfrsf9 Rpusd2 Atp5mf
Cyp2b13 Map4k5 Ankrd9 Aplp2 C1qtnf1 Chd2 Or10k2 Tbc1d32 Naa15 Park7 Dlat Slc25a17 Tbc1d16 Pphln1 Calm1 Fcgrt Mfap1b Nup155 Fam50a 9930111J21Rik1 Cox7a1 Actr10 1700056E22Rik Ifi30 Map1lc3b
Safb Il31 Tmem170b Hmbox1 Ppp2r5b Mef2d Nab1 Fbln7 Zfp462 Zcchc8 Slc15a1 Il16 Ddx19b Cyb5a Abcf3 Pym1 Psma5 Fhod1 Mapk6 Gtf2e2 Farsa Mrpl12 Rft1 Msh3 Katnbl1
Rab3gap1 Eps15l1 Polr2a Plekhh3 Dcaf10 Ttc21a Brd10 Slc25a51 Hp Adat3 Cebpz Rpl10a Snx21 Ralgapa2 Mccc1 Cep57 Ino80e Adgra3 Mrps21 Cyhr1 Hnrnpu Zfp408 Smarcd3 Foxo4 Tnfrsf1a
Phc3 Srpra Eif4a2 Mgat4b Zbtb11 Kcnrg Ggps1 Acta2 Pdzrn3 Meaf6 Cdr2 Ndufa6 Bnip3l Tmem270 Dld Brpf3 Srf Ythdf2 Tbc1d1 Rabgap1l Utp4 Zfp382 Utp20 Zfp46 Ctso
Ano3 Mydgf Slit3 Larp1b Ubxn11 Rarg Prr12 Lamp1 Ptp4a3 Brd8 Gm9936 Cercam Card10 Kpna1 Fxn Ankrd12 Pop5 Eef1akmt4 Mta3 Gna15 Bola2 Tmem25 Ubash3a Rab5a Mlkl
Srek1ip1 Urod Uqcc3 Ube2e1 Mus81 Mrpl43 Zcwpw1 Wdr47 Marchf2 Psmf1 Mks1 Gm44503 Gzf1 Ubr3 Stoml1 Nrm Slc31a1 Gpx8 Lbr Rab3d Dbn1 Slc39a13 Exoc3l4 Vegfa Fbxo5
Dyrk1a Ilk Hdac6 Ccl9 Colgalt1 Col2a1 Rwdd3 Lrrc43 Uba2 Dock7 Ikzf4 Gpam Itprid2 Ctxn1 Ccnf Nudcd3 Trim65 Sae1 H2bc4 Hycc1 Slc1a7 Raph1 Tor1b Zfp109 Tbr1
Psmd5 Ap1g2 Cib1 Bad Fcho1 Rcl1 Mylpf Cox6a1 Gm6871 Dok4 Sar1b S100a6 Cep170 Pih1d2 Smad6 Creb3l2 Abl2 Armcx1 Scpep1 Hsf1 Socs2 Arfgef3 Lrp2bp Mllt1 Rpl13a
Zfp683 Mtln Fgf11 Spn Dlg3 Prkag1 Camsap2 Rell2 Dhrs7 Serf2 Phc2 Maml2 Gys1 Pcsk4 Oas3 Nrsn1 Fam20c Baz1a Orai2 Pggt1b Rpp30 Ell Dctn2 Wdr7 Rdh11
Serpina3b Cr1l Yes1 Cul5 Osbp2 Eno1 Herpud2 Vmac Lekr1 Nob1 Akr1c13 Spag11 Tbl1x Hoxa9 Sar1a Cpn1 Ccdc33 Ptprn2 Galnt15 Slc39a11 Pced1a Gm28557 Kif17 Art3 Inpp4a
Cst7 Slc36a4 Zfp971 Ctnnb1 6430550D23Rik Ptprk Zfp84 Hpd Acp1 Tnfrsf11a Acaa2 Utp14a Smurf1 Tmtc1 Pax2 Fbrsl1 Cbfa2t3 Flywch1 Ccser1 Gm5617 Xndc1 Ubald1 Spns2 Syne1 Rbpms
Tmem19 Hypk Smndc1 Gnaz A330017A19Rik Nicn1 Cherp Ptprq Fndc3b Pid1 Shcbp1 Erbb3 Ube2d2b Rmc1 Zdhhc20 Abraxas1 Ptpn22 Yju2b Spag5 Rbm6 Snx14 Smc3 Lrrc63 Smarcd2 Brca2
Srarp Ggnbp1 Zc3h14 Rpl36 Ampd1 Fxyd5 Fam111a Septin11 Pycr1 Hectd4 Ccdc112 Nmrk2 Gja4 Pnpla3 Dnal4 Prxl2a Metrnl Vps9d1 Zfp827 Zdbf2 Pdgfra Zfp595 Tnfaip8 Pus1 Ptger1
Strn3 Sgsh Arl5b Ttk Wdfy3 Gcnt1 Ufsp2 Osbpl11 Ccnjl Aldh3b1 Trdmt1 Mad2l1bp Slc39a9 Meis2 Zfp956 Fam221a Gm42878 Lrch4 Taf1 Capn10 Nt5c3 Apon Taf7 H2ac21 Klhl22
Hoxb3 Mlycd Crocc Haus4 Flt3 Mgat2 Psmb3 Zwint Gemin5 Tppp3 Gnao1 Hook3 Myorg Naglu Ikzf5 Foxs1 Gne Ankrd44 Smim20 Trpc4ap Slc2a3 Mob3b Arfgap2 Klhl2 Zfp157
Hexb Dimt1 Zfp217 Sik1 Sorbs2 Tbcc Zfp62 C2cd5 Lclat1 Pgbd5 Serac1 Zbtb7c Creg1 Aagab Spc25 Top1 Nr2f6 Bmi1 Mfsd12 Gm15446 Gm28041 Wac Nek11 Cbr4 T
Gcdh Gmds Tdrd3 Bax Mgat1 Rab4b Tab3 Emp1 Oard1 Tfdp2 Eif5a Pigv Rtcb Slc30a5 Drg1 Ptpn21 Ppp1r3f Rusc2 Sdr39u1 Nectin3 Wnk1 Sf3a3 Mif Gpn2 Ift52
Arhgap26 Cfap299 Parva Smim33 Bop1 Gpsm2 Celf3 Crygn Insig1 Cemip Arsb Lat2 Rnf166 Serpinb9 Kat5 Pde12 Mcts1 Htra2 Ier5l Taf4 1810024B03Rik Acvr1 Prdm10 Trpt1 Cbs
Decr1 Cyb5rl Nupr1 Ivns1abp Ttc39d Scp2 Irf3 Bcl2a1a Ccdc15 Srrm1 Ascc3 Snrpn Lrrc46 Gm27021 Cyb5r3 Armc10 Ppm1k Peli1 Zc3h15 Cacul1 Map3k9 Rab1a Tet3 Crtc3 Ptch1
Opa3 Pole2 Chchd7 Med19 Rnmt Mrpl4 Soat2 Pcnx2 Slc13a2 Entpd5 Mtfr1 Ube2w Prr15l Spata31e2 Prx Fndc10 Gid4 Egfl7 Ppp1cc Gspt1 Slc5a11 Edc3 Med12 Pgd Sars2
Fnip2 Tmem144 Mapk7 Crisp3 Hook2 Appbp2 Raf1 Phka1 Atxn7l1 Enc1 Inha Tmem115 Fpgs Wdr95 Zfp810 Dmac2 Cdc34b Clec4a3 Bard1 Bysl Ppif Timm21 Kcnj3 Cadm4 Hmces
Sart3 Fgf9 9930022D16Rik Pitpnb Lynx1 Col25a1 Sned1 Diras2 Arb2a Elp6 Mxra8 Rps19bp1 Sprr2g Zfp180 Foxo1 Crkl Cd1d1 Klf10 Poli Nedd8 Smad4 Hoxc10 Nek4 Snap23 Naa50
Cep120 H2-Q4 Cds1 Atp5f1e Amotl2 Dtd1 Mtmr2 Tmem161b Casp4 Zfp275 Hsd17b13 Adcy9 Ogfod2 Troap Adgrl2 Mrpl58 Tmcc2 Ldlrap1 Mtnd1 Tfg Prnp Litaf Kyat3 Vps37b AY074887
Blzf1 Serpina1e Eefsec Vps36 Plekhg2 Ipo5 Dusp15 Tgfbr1 Arhgap11a Tspan14 Phf20 Itgb1 Kcnh1 Kctd5 Rpl27 Mplkip Hmga2 Nacc2 Qrsl1 Brf1 Cgas Tfrc Telo2 Tprn Plcb2
Lrrtm3 Pde4b Abca1 Tbc1d12 Dpf2 Stfa3 Cops7b Insig2 Dnpep Zfp458 Arhgap45 Tctn3 Pkd1l2 Rapgef5 Tmem160 Dcun1d4 Kcnip4 Rpa3 Synrg Ubap2 Zfp467 Evi2a Srrm3 Ctr9 Idh1
Gm28778 Glce Stau1 Dcaf7 Sdccag8 Cpeb3 Pcmtd2 Prkcz Bcl2l11 Ankrd16 Chkb Ddb1 Rnf170 Slc2a13 Zfyve26 Sarm1 Ktn1 Ctdsp1 Ankib1 Rbms1 Rfxap Atp2b2 Cc2d1b Gm29427 Plpp3
Lsm7 Xpo7 Akr1a1 Stard3 Emg1 Duxf3 Rhcg Prim1 Mcph1 Taf5 Klc1 Crnkl1 Tmem82 Urb2 Traf3 Ripply3 Nfatc4 Esyt2 Uchl5 Mitf Pik3c3 Zmiz1 Nelfcd Psme2 Snhg16
Blvrb Kdm6a Sp100 Clic1 Rtkn2 Cox4i1 Polr2c Isoc1 Fam228b Slc35f3 Lmln Erich3 Arhgef3 Tm2d3 Leng8 Ocrl Pkig Sdc4 Glod4 Ing3 Cert1 Zw10 Stat5a Prpf3 Ccdc146
Hint3 Lamc2 Serbp1 Akain1 Agps Ocm Prex2 Smc1a Rdh10 Sidt1 Slc25a1 Usp15 Rab40c Disp1 Fbxl5 Pitx3 Rapsn C2cd2 Gstcd Rhoc Ppp1r9a Chad Vps26a Tulp3 Slc6a15
Trim52 Cpne9 Zfp747 Mrpl13 Ap1ar Rhbdl3 Me3 Mpi Apc Baalc Cenpx Mt-Cyb Jmjd1c Mthfsl Eomes 4930524J08Rik Zfp189 Garin3 Or12j3 Ezh1 Tsr2 Faap20 Gm1110 Scrn3 Tspear
Taf12 Selenot Duox2 Lztfl1 Cryzl2 Adcyap1 Acot6 Nvl Cdca7 Cldn1 Acyp1 Ptcd2 Coq8a Mob1a Slc20a2 Dars1 Clip2 Chst3 Emx2 Chchd3 Pcnp Btg2 Rragd Adh4 F930015N05Rik
Klhl11 Prune2 Lap3 Usb1 Prkab2 Adipor1 Zfp286 Exosc3 Zc3h10 Isl2 Dnajc8 Rpl11 Gmppb Cdh15 Cxxc4 Arid3b Supt6 Prrc2a Ago2 Pnisr Dnajb1 Myh14 Reep1 Ccna2 Exosc1
